positive regulation of phosphatidylserine exposure on apoptotic cell surface
Mus musculus, Gene Ontology annotations

Any process that activates or increases the frequency, rate or extent of phosphatidylserine exposure on apoptotic cell surface.

Identifier: GO:1905782
Synonyms: positive regulation of externalization of phosphatidylserine; up regulation of externalization of phosphatidylserine; up regulation of phosphatidylserine exposure on apoptotic cell surface; up-regulation of externalization of phosphatidylserine; up-regulation of phosphatidylserine exposure on apoptotic cell surface; upregulation of externalization of phosphatidylserine
Parent terms: is a positive regulation of phospholipid translocation; is a regulation of phosphatidylserine exposure on apoptotic cell surface
Regulates: positively regulates phosphatidylserine exposure on apoptotic cell surface
Aspect: biological process
Evidence codes: IEA electronic annotation; ISO sequence orthology

Genes annotated directly (2):
- Fasl (Fas ligand): involved in, IEA; ISO
- Xrcc4 (X-ray repair complementing 4): involved in, ISO
